# noradrenergic

Organism: Homo sapiens
Source: Harmonizome dataset GeneRIF Biological Term Annotations
Set type: biological term
Association: gene-biological term associations from literature-supported statements describing functions of genes
Measurement: association by literature curation

Genes (17):
ADRA2A BACE2 COMT DBH HAND2 MECP2 PHOX2A PHOX2B PRKN PTS SEMA3A SEMA3F SLC18A2 SLC1A2 SLC1A3 SLC6A2 SLC6A4
